Organism: Danio rerio
Source: FishEnrichr library Phenotype GeneRIF
Set type: genes linked to the term through PubMed papers that mention both

Genes (16):
- eaf1 (ELL associated factor 1)
- foxo3b (forkhead box O3b)
- gata1a (GATA binding protein 1a)
- gja1b (gap junction protein alpha 1b)
- haus3 (HAUS augmin like complex subunit 3)
- hey2 (hes related family bHLH transcription factor with YRPW motif 2)
- irf8 (interferon regulatory factor 8)
- LOC101885606 (uncharacterized LOC101885606)
- metap2b (methionyl aminopeptidase 2b)
- mmp2 (matrix metallopeptidase 2)
- mmp9 (matrix metallopeptidase 9)
- myb (MYB proto-oncogene, transcription factor)
- sae1 (SUMO1 activating enzyme subunit 1)
- spi1b (Spi-1 proto-oncogene b)
- tal1 (T-cell acute lymphocytic leukemia 1)
- znf574 (zinc finger protein 574)

Gene set: ventral wall of dorsal aorta
